Organism: Mus musculus
Source: miEAA, GO Annotations indirect mature

microRNAs (3):
mmu-miR-329-3p, mmu-miR-362-3p, mmu-miR-466q

microRNA set: potassium channel activating, G protein-coupled receptor signaling pathway (GO:0099109)
